Organism: Sus scrofa
Source: Gene Ontology annotations
Aspect: biological process
Evidence codes: IBA biological aspect of ancestor; IEA electronic annotation

Genes annotated directly (2):
- CH25H (cholesterol 25-hydroxylase): involved in, IBA
- MSMO1 (methylsterol monooxygenase 1): involved in, IBA

Genes annotated directly: involved in, IEA (7):
FDFT1 HMGCR HMGCS1 HSD17B7 LOC100625049 MVD PMVK

GO term: zymosterol biosynthetic process
The chemical reactions and pathways resulting in the formation of zymosterol, (5alpha-cholesta-8,24-dien-3beta-ol).
Identifier: GO:0036197
Synonyms: zymosterol anabolism; zymosterol biosynthesis; zymosterol formation; zymosterol synthesis
Parent terms: is a sterol biosynthetic process; is a zymosterol metabolic process; is a secondary alcohol biosynthetic process
